Organism: Homo sapiens
Source: DISEASES (Jensen lab), knowledge channel; confidence from 1 to 5

Genes annotated directly (1):
- KCTD1 (potassium channel tetramerization domain containing 1): confidence 5, MedlinePlus

Term: scalp-ear-nipple syndrome
An ectodermal dysplasia characterized by cutis aplasia of the scalp, breast anomalies that range from hypothelia or athelia to amastia, and minor anomalies of the external ears that has material basis in heterozygous mutation in the KCTD1 gene on chromosome 18q11.2.
Identifier: DOID:0111550
Synonyms: Finlay-Marks syndrome; hereditary syndrome of lumpy scalp, odd ears and rudimentary nipples; SENS; SEN syndrome
Parent terms: is a autosomal dominant disease; is a hypospadias; is a ectodermal dysplasia; is a Muscle Hypotonia
